GO term: integrin alphav-beta1 complex
Species: Xenopus tropicalis
Database: Gene Ontology annotations
Description: An integrin complex that comprises one alphav subunit and one beta1 subunit.
Identifier: GO:0034682
Synonyms: alphav-beta1 integrin complex
Parent terms: is a integrin complex
Aspect: cellular component
Evidence codes: IBA biological aspect of ancestor

Genes annotated directly (1):
- itgav (integrin subunit alpha V): part of, IBA
